GO term: response to lipid
Species: Xenopus laevis
Database: Gene Ontology annotations
Description: Any process that results in a change in state or activity of a cell or an organism (in terms of movement, secretion, enzyme production, gene expression, etc.) as a result of a lipid stimulus.
Identifier: GO:0033993
Parent terms: is a response to chemical
Child terms with annotated genes: response to estradiol (5); response to lipopolysaccharide (10); response to retinoic acid (7); response to vitamin D (1); response to sterol (1); response to steroid hormone (13); response to fatty acid (3); cellular response to lipid (38); response to bile acid (1); response to forskolin (2)
Aspect: biological process
Evidence codes: IEA electronic annotation

Genes annotated directly: acts upstream of or within, IEA (6):
- ptgfr.S (prostaglandin F receptor (FP) S homeolog)
- esr2.L (estrogen receptor 2 L homeolog)
- plat.L (plasminogen activator, tissue L homeolog)
- habp2.L (hyaluronan binding protein 2 L homeolog)
- ptger4.L (prostaglandin E receptor 4 L homeolog)
- ptger4.S (prostaglandin E receptor 4 S homeolog)

Further genes annotated to more specific terms (44):
- esr1.L (estrogen receptor 1 L homeolog)
- pabpn1.S (poly(A) binding protein, nuclear 1 S homeolog)
- nr1h4.L (nuclear receptor subfamily 1 group H member 4 L homeolog)
- pgr.S (progesterone receptor S homeolog)
- sox9.S (SRY-box 9 S homeolog)
- foxo1.L (forkhead box O1 L homeolog)
- rwdd1.S (RWD domain containing 1 S homeolog)
- vdr.S (vitamin D receptor S homeolog)
- otud5.S (OTU deubiquitinase 5 S homeolog)
- ube3a.L (ubiquitin protein ligase E3A (human papilloma virus E6-associated protein, Angelman syndrome) L homeolog)
- esr1.S (estrogen receptor 1 S homeolog)
- shpk.L (sedoheptulokinase L homeolog)
- otud5.L (OTU deubiquitinase 5 L homeolog)
- or51ao2.S (olfactory receptor family 51 subfamily AO member 2 S homeolog)
- ar.L (androgen receptor L homeolog)
- acod1.L (aconitate decarboxylase 1 L homeolog)
- ube3a.S (ubiquitin protein ligase E3A (human papilloma virus E6-associated protein, Angelman syndrome) S homeolog)
- pabpn1.L (poly(A) binding protein, nuclear 1 L homeolog)
- cftr.L (cystic fibrosis transmembrane conductance regulator L homeolog)
- zfp36l2.S (ZFP36 ring finger protein-like 2 S homeolog)
- lhx1.L (LIM homeobox 1 L homeolog)
- or51g2.L (olfactory receptor family 51 subfamily G member 2 L homeolog)
- pax8.L (paired box 8 L homeolog)
- nr3c1.S (nuclear receptor subfamily 3 group C member 1 S homeolog)
- insig2.L (insulin induced gene 2 L homeolog)
- foxo3.L (forkhead box O3 L homeolog)
- or51ao2.L (olfactory receptor family 51 subfamily AO member 2 L homeolog)
- myod1.L (myogenic differentiation 1 L homeolog)
- plaa.S (phospholipase A2-activating protein S homeolog)
- acod1lb.L (aconitate decarboxylase 1 like gene b L homeolog)
- gper1.L (G protein-coupled estrogen receptor 1 L homeolog)
- osr1.L (odd-skipped related transcription factor 1 L homeolog)
- tesc.L (tescalcin L homeolog)
- gnai1.S (guanine nucleotide binding protein (G protein), alpha inhibiting activity polypeptide 1 S homeolog)
- ripply3.S (ripply transcriptional repressor 3 S homeolog)
- tbx1.S (T-box 1 S homeolog)
- nr4a1.L (nuclear receptor subfamily 4 group A member 1 L homeolog)
- zfp36l2.L (ZFP36 ring finger protein-like 2 L homeolog)
- gper1.S (G protein-coupled estrogen receptor 1 S homeolog)
- myod1.S (myogenic differentiation 1 S homeolog)
- nr3c1.L (nuclear receptor subfamily 3 group C member 1 L homeolog)
- shpk.S (sedoheptulokinase S homeolog)
- tbx1.L (T-box 1 L homeolog)
- rwdd1.L (RWD domain containing 1 L homeolog)
